# Neoplasms, Experimental (part 2 of 3)

Organism: Homo sapiens
Source: Harmonizome dataset CTD Gene-Disease Associations
Set type: disease
Association: gene-disease associations by manual literature curation
Measurement: association by literature curation

Genes, continued:
SCARA5, DEPTOR, PPM1G, RPS27A, SCAMP5, APH1B, PSMB3, CDCA2, SERPINA3, P2RX7, AOC1, CLDN3, ACTG1, PROC, SLC1A3, UNC50, PWP2, ISL1, XPO5, PKNOX2, C1QTNF6, TMEM40, GRIN1, PDP1, RNASEH2A,
TSKU, CSF2RB, IL10RB, EI24, HACL1, PSIP1, SLCO3A1, RSRP1, EFNB1, PSMB8, PAWR, CLIC4, POLB, CD63, SRSF1, GATA2, ADORA2B, ELOVL5, CHRNA4, CTSC, GPC4, TNFSF14, IFT88, TRERF1, RHBDF1,
GALNT7, PLSCR4, SEPTIN4, MYCBP, PTPRS, PLEKHA5, OPLAH, SYT12, PHF11, LEPR, PAM, PEBP1, PSMA4, UBE2I, MX1, ITGAL, VMP1, NSD2, FANCA, HNRNPA3, CREG1, LRRFIP1, SDK1, KNSTRN, SSPOP,
NME4, IMPDH2, ASPHD1, IL17RB, VAT1, TACSTD2, NCAPD2, EIF4B, PRKCZ, GPC6, NADK2, UBAC1, MRPL15, MAN1A1, GABPB2, CBFA2T3, ABCD3, UBE2T, PPARGC1B, RBM19, HAPLN2, NGFR, SLC1A1, PRIM2, GART,
RAPGEF4, LAMP3, COTL1, PLAAT3, SGO1, TNS3, ERCC3, HNRNPD, AQP5, PSMD7, TCEA3, NFE2, FARS2, JCHAIN, RASSF2, SGO2, PLEKHB1, IFNAR2, DEDD, CUL4A, FA2H, FLG, ACP1, MORF4L2, PTPRN2,
GLI3, EBP, NTF3, ASAH1, SELENBP1, UCP1, BDKRB2, SERPINA6, HNRNPU, BIN1, ALDH18A1, PMEPA1, ENG, MAP2K5, ETFA, SFXN1, DICER1, COL8A1, COL7A1, MTHFD1, MSX1, DDX17, GPSM2, HNRNPDL, SLC6A8,
MVP, IL3, SLC25A4, SLC22A1, CNBP, THNSL2, SEL1L, SH3BGRL, RGS17, OGFRL1, HLTF, CNN2, EHD3, ADAMTS4, STK17A, DNAJC9, SPRY1, SATB1, RASA2, TFAP4, FOXF2, CAPZA2, IGSF11, MAP4K3, TCIM,
MDFIC, SNRPE, PTPRH, CRYBG1, HPS3, CYP8B1, PLCG1, MECOM, PPIB, TGFB1I1, GPRC5A, NLRP3, MDM4, MEF2A, SOX11, ZEB2, ABCC8, PTPRK, PSMC3IP, PTH1R, PAH, SLC25A20, PTMA, VIP, ID4,
WNT2, NMI, MALT1, SMAD5, CKAP2L, NPTX1, TRA2B, CRIM1, SP7, PLXDC2, SCG2, PALM2AKAP2, PTPRR, RBBP7, GPM6B, SEPHS1, ASRGL1, NEDD4L, HOMER1, AHNAK, SERPINA7, IFNGR1, GCHFR, FSHR, CCN3,
FZD7, DLG1, MAP4K4, DBF4, SLC15A1, SCARB2, NDUFS1, RPL23, STK39, NFIC, TGFBI, PPP1R1B, ANO10, PKIG, MYF5, RND2, MICB, NIBAN2, LIPH, E2F6, RBBP9, RNF144A, CSGALNACT1, BCAN, MAPK10,
SMPD1, HLA-B, GRK5, ANK3, CHPT1, CACNA1G, GM2A, FGR, ABCB6, CRYAA, FOXJ1, SHISA2, VAV2, PPID, PTPN21, SDHC, JAM2, GALNT3, EIF4EBP2, MAP3K4, CLCF1, NPTX2, DRAM1, TENT5C, DUSP3,
HAT1, HK1, CEBPG, GPD2, RELT, ZCCHC14, ZDHHC11, CEACAM5, HP, STOM, TG, SERINC3, SHMT2, UBB, FBN2, CCT3, BCL10, IDE, GINS1, ATP5MC1, PGAM1, TUBB6, COX4I1, ACOX1, COL27A1,
MRPS18A, AMIGO2, RAP1GAP, CDCA7L, KANK4, NPAS2, MFN1, LRIG1, EXOC3, EXOC4, CHRNB1, MLF2, COX11, MFAP5, BTK, NFE2L3, NDUFS3, LRP11, MIS18BP1, PPM1H, DAD1, FRMD4B, MAGI1, CDV3, MAT1A,
DGAT1, DBP, FABP7, VASP, SLC13A3, KRT7, IL1RAP, PSMB10, MRE11, KCNJ8, LSP1, CS, MT-CO1, XRCC4, AARS1, NFATC4, CAMK2G, JAK3, MIR34A, LPXN, CDC27, SPINT2, SCN8A, G2E3, PDLIM5,
MCCC2, CARD10, FGF21, MPST, GPM6A, TAF9B, MYO5B, CAVIN1, ENDOG, MT1F, PRDX5, NME2, CHORDC1, PDPK1, ADORA1, BEX4, ASTN2, RIN1, CTSA, WBP4, MRPL16, MMP17, GNB4, RBP2, ABCA3,
CHDH, PKN2, SENP6, TLE2, FPGS, VNN1, REN, TMEM168, TRNP1, BMERB1, SCEL, SIRPA, DIO3, GNRHR, CNN3, FAH, DLX5, MAPKAPK3, ENTPD1, MAP3K12, IL13RA2, MGAT2, VEGFB, CENPM, AMD1,
NDUFA3, H2BC9, LBR, PRKAB2, ADAMTS9, OSBPL1A, PCCA, C1QB, GSTM4, FAM219A, CXCR6, ADRA1B, HOTAIR, IFI27L2, LINC00261, MGLL, PRKACA, TPT1, SYP, ABI2, MYL12A, DDX10, RHOJ, LHX6, SLCO4C1,
KCNMB4, PRMT7, NANOS1, HLCS, REG3G, HLA-DRA, SPAG4, RPL26, NIN, ITGA2B, ADCY6, CALCRL, MYOD1, BDH2, ENDOD1, BTF3, PIAS1, MMP11, TSHZ1, PMVK, ABCG5, DYNC1H1, TNNI2, UCK2, TINF2,
PRKCQ, YPEL5, NT5E, PSMB2, TXNL1, SLC4A4, MX2, EIF2AK2, CYB5B, UGT2B7, SPRY2, SULT1B1, COL2A1, WNT7B, KRT75, FBXW2, PCBP3, RAB27B, SNCG, F12, S100A13, ARHGAP29, CSTB, TRAF5, DYRK2,
LYPLA1, TACC1, INA, MAPRE1, GJA4, MYBL1, CLTB, NRF1, PNPLA8, YAP1, MPHOSPH6, AIF1, YWHAB, MXRA7, CHKA, ATRNL1, CSRNP2, IRAG2, TCEA2, SLC24A3, ATP6V1C2, PFAS, SPIN4, EPHB3, RPS6KA1,
VRK1, CYP2U1, AIG1, CSRP2, SORT1, SAC3D1, MBD3, RANBP2, GINS3, FMO4, BLCAP, SORBS2, SHANK2, VSNL1, NECTIN3, HNRNPR, SLC47A1, EDN2, FOXP2, NEK6, ITGB3BP, LATS2, ESRRA, NUDT4, MITF,
MEX3B, MYO6, MAP3K14, GNMT, PON2, TSPAN13, P2RX5, HCLS1, SCRN1, JMY, SLC25A24, RNF34, PLXNA3, TCEAL8, UBE2A, ASB13, NOD1, DNER, NETO2, MIR200B, LYSMD2, POLD2, SMC6, DOK4, GPCPD1,
MTUS1, TST, PTPN1, ADK, SLC12A2, IL20RA, SCGB2A2, DDX23, KCNE4, AOPEP, CMKLR2, THUMPD1, WDSUB1, ARMC9, SLC1A2, OIP5, SOS1, HOPX, CALB2, PTPN3, DNAJA4, GMFB, NUDT1, ADAMTS5, ARHGAP18,
AQP9, CBR3, NCOR1, PDXK, ORM2, CAMK2D, TBXAS1, MYO1B, EEF2K, CPT2, GAST, WNT10A, SLC66A3, AEN, AP2B1, PNPO, OS9, TMED3, AHCTF1, PRKD1, ARHGAP24, NAV2, SLC30A10, SYTL2, CELSR1,
NCKAP1, SLC25A23, TPH1, MID1IP1, IL2RG, WWC1, ACTR3, COXFA4, SH3BGRL3, TYRP1, OSR2, PZP, NRTN, ATP6V0E2, TMEM14A, SRSF7, TCP11L2, TM6SF1, PEX3, FYB1, AMHR2, B4GALT6, SEMA3A, LRR1, FAT1,
PDZK1, NINJ1, PDIA4, BCL2L12, ANKMY2, LMOD1, KIF9, NUDT21, PSTPIP1, DHX33, SLC44A3, GTPBP3, REG4, CAPN5, JPT1, ARHGAP11A, NUDT7, ENPP3, NTRK3, SYNJ2, MSX2, SACS, RECQL4, MSR1, SDF2L1,
CLK1, SHH, ALDH7A1, CSRP1, TFAM, GRIA1, NTS, TCOF1, SULT1D1P, WNT10B, GDPD5, AMOTL2, SCAF11, TAF9, PCF11, AGPAT4, ANXA8, APLP1, LPGAT1, SLC39A11, EIF1AX, ACIN1, SLC16A4, PJA2, ERMP1,
SNRPA1, TINAGL1, PLIN4, MYO7A, GPHN, PLEKHA2, LAT, PSMA2, PLAGL1, PTPRF, APCS, MAL, CYFIP2, SKIL, CDH17, ANP32E, KCNK1, DDX5, MSLN, SLC19A2, FLNC, SLC22A9, DAXX, UBE2B, PLP2,
OXCT1, H4C16, NPR1, ARHGEF7, RPS15, PNPLA3, IQGAP1, SEPHS2, RCAN2, STYK1, UPK1A, CACNG5, PSMB9, CAMK2B, MEIS1, ANAPC5, ARL3, ADSS1, HSPB3, RPRM, BMP2K, REEP3, TMEM45A, SNX16, SLC43A1,
RUVBL2, CACNB3, TOMM70, CCT8, TAOK3, FASTKD4, PHB2, RRAGC, PTPRA, FAABTP, NAIP, SIVA1, KAT6B, SPATA20, OTUD1, CD2AP, INMT, PLOD3, AFF4, ABHD2, NNMT, PLPP1, SPARCL1, ALDH9A1, HBG2,
GBP1, EPB41L1, DENND2C, ELAC2, PHF20, PGS1, C11orf96, LOXL4, ASMTL, ADH6, SYNGR3, VEPH1, G3BP2, MEGF6, CLEC3B, SEMA3F, ARHGAP19, CCDC88C, TAF13, VGLL4, SERPINF1, AVPR1A, ADRA2A, HAMP, CRH,
CAMKK2, LRP8, HSD17B11, CLIC1, CAVIN3, SKAP2, MFAP4, RPL27A, CBLB, SLC16A10, CLDN2, ART3, PTPN11, SLC25A36, AGPS, NFATC2, RFC1, WFDC1, MFHAS1, NDC1, ATL2, ATOX1, MYL7, PFDN5, FGFR4,
DOCK4, ADH1A, SLC6A6, GASK1B, MPRIP, TBL1X, PGLYRP1, WIPF1, ATP7B, AKR1A1, LIPE, UNC5B, GSDME, SERPINB9, RIPK2, LGMN, RASGRP1, GARS1, ASL, NR2F6, PSMC6, UGT1A4, POLA2, ST13, IL16,
RPS3, NEIL2, RSF1, MIR15A, MIR150, IL20RB, KLHL9, TAF5, VAPA, GPR176, NELFA, DEF6, OGFOD1, CYSTM1, FIP1L1, SNRPF, U2AF2, MTMR11, TMEM117, CARM1, KDM1A, SCHIP1, SLA, SNRPD1, PBLD,
ANAPC1, SEL1L3, PRTN3, KDM2B, WDR4, RNASET2, MR1, TOB2, PALMD, RNF19B, TRIM22, KMO, CD302, GPRC5C, KIF14, RPL37, CTPS2, SLC44A4, RECQL, CYB5R1, MED13L, SUB1, CDS1, SH2B3, FH,
AHCYL1, KIF1B, MIR21, EIF1B, MRPL47, TLCD2, PADI1, BMP8A, PNMA2, PECR, H6PD, AGO2, CAMK2N1, EPS8, HBA1, ARPC1B, CYP2F1, INHBE, DRD2, ALDH3A2, NR5A2, TXN2, ERP29, MAFG, BCHE,
AGTR1, EOMES, IFI35, EEPD1, TMTC2, DARS1, PDGFRL, CSF3R, AP1S2, DNAJB2, WNT5B, EPS15, CREB5, TENM3, SLC44A1, TUSC3, STK4, EML4, PKP4, RBPJ, MN1, DDB1, PARP2, MUTYH, RPS11,
TOX3, PCCB, AP1G1, USP3, FAM234B, NR1H4, RIPK1, NAT8, MRPS2, PNO1, IGSF3, LY96, RFLNB, POLR3G, S100A16, HSD17B12, CH25H, ACTR1A, NIFK, AP3S1, GK, TSHR, LARP4B, RAC3, TPM2,
KLRK1, CTRL, TREM1, PTMS, PIGC, SVEP1, TSSC4, PANX2, RASAL1, DOK1, GGTA1P, DDAH1, RNASE4, AVP, DRD1, NFKBIE, BASP1, CRISPLD2, PSMC3, LAPTM5, MBNL2, PABPC1, HAO2, PYY, WIF1,
UBTF, MAPK4, SYNPO, OSM, ZFPM1, PCP4, ZBP1, KRT4, GMDS, TIMP4, GABPB1, MFN2, UQCRB, ATP6V0D2, INPP5A, PAIP1, CCDC80, JDP2, PLXNB2, TNFSF13, EHBP1, NCF4, FRMD6, SEMA3B, IQGAP3,
SEC63, NR0B2, NR1D2, SLCO2B1, HNRNPL, TGM4, CYP4F11, PAX4, SPRR2D, MPHOSPH9, ACTN1, HNMT, B4GALNT1, NRP2, PPP1R14C, FRAT1, INHA, SCFD2, LAPTM4B, RGS13, MANSC1, SETMAR, PAQR8, IFT57, PGGT1B,
DNAJA2, SLC39A10, RRP12, ATF1, DLAT, OLIG2, KCNJ2, RCHY1, ATP11C, SLC26A3, GRHL3, SOX3, ELF2, PLEKHG3, PRKAG1, SIN3A, UACA, THOC1, HEY1, PHF19, MACROD1, MEIS2, FLRT2, EPHA4, RAD54B,
SPRED2, BMPER, CHCHD10, KIF3A, UBE3A, TBK1, KPNA3, CALML4, PCYT1A, MST1, FGF12, GALNT10, KHK, FLT4, RNF4, COL15A1, FCGRT, TPBG, GCAT, GRB7, FGFBP1, CLOCK, CLDN11, GLDC, MRAS,
RRAS2, ANKRD12, CCL1, ACSL4, TTR, PTPN13, COL14A1, GLRX3, BAIAP2, ACAD9, ASIC2, SKA1, CDK2AP2, INPP1, CHST11, RNF125, BCOR, TCIRG1, ABTB2, KCNK5, ME3, LDLRAD4, SLC49A4, DBNDD2, POLR1B,
MICA, NDUFB7, MRPL20, PPP2R3A, HECTD1, FAM3C, TMT1B, SYBU, TXNDC9, TRIM36, MALL, AGL, LACTB2, DNMBP, MRPL33, RBM47, RAB38, RGS3, POLR3B, CXCR2, HYOU1, MAFB, MRC1, GRPEL1, F7,
H2AC6, SLC25A10, MTSS1, PGRMC1, PDE4D, SLC9A1, CIP2A, SAMD5, H2AZ1, SLITRK6, VOPP1, PRDX4, ZBTB34, TMEM74, IFT172, PPP1R10, DYRK1B, GBE1, SORL1, TRIM31, HPSE, BEX3, IBSP, EFHD2, PKIB,
SULT2B1, ITPKA, TRPM4, KDM5B, ZFAND5, MSI2, PLPP2, SFTPD, DCBLD2, JAG2, APOBEC3B, APOC3, SHISA3, GALNT14, SOHLH1, PGPEP1, SYNPO2, EED, TP53I11, FBXL5, HSPB2, TMX4, RAD1, NSG1, DKK2,
EPHB6, MPP1, ACTR2, GTPBP1, FERMT1, LILRB3, OTULINL, KRT20, GAK, STAM2, PRSS12, STK24, RBMS3, STYX, UBE2E2, PHYH, HOXA1, PSMD1, SLC39A4, ENPP1, IRF9, CYP4A11, CPN1, CLMN, SLC25A33,
SCN1A, PRPH, GALK1, DACT2, HS3ST1, ALDH1L2, PGM2L1, TUBG1, CAP2, H2BC4, NEU1, PAX3, CPNE8, TUFM, RAI14, TSPAN7, SELENOM, MB, NPHS1, PEX11A, PTPN6, AHSG, SLC25A25, TDO2, SELENOW,
FGB, ATRX, CGB3, NEFH, POMC, NOTCH4, OTUB2, RAP1B, ATP6V0B, EPHB4, TIMM8A, NT5C2, SEPTIN6, RBM17, PTPRM, CELA2A, RAB3C, HUS1, OSR1, ARHGAP45, EXOSC5, GREM2, LGI1, OSBPL8, CTHRC1,
BYSL, TIMM10, F5, ALPI, NCOA7, MRPL12, PPP1R14A, KISS1, NMT2, DNAJC12, PDE2A, RACK1, EIF3C, HSD17B10, ASGR1, LGR4, GTPBP2, RPL32, NDUFA5, PRMT1, RPS15A, IRF8, NSDHL, FRMD4A, PEA15,
EGFLAM, CASKIN1, USP46, PAMR1, PRR5L, SSH1, LRRC58, RASL10A, CEP135, FKBP11, ADRB1, EAF2, SLK, ITGB8, AVPI1, RUNX1T1, ABHD5, ACAN, KIF18A, CASK, ATP5MC3, ZAP70, HMGN2, SIRT2, TM4SF4,
CAMP, GNL3, PLEC, GOLGA4, SMOC2, RHOBTB1, PAK3, POLR2A, STIL, CHRM2, KRIT1, TMEM33, WDR3, CHAC2, CLCA2, MSRB3, HOXB6, DYRK3, CENPL, ARHGEF26, MYL4, KDM5A, UBE2S, SART1, CD5,
SRR, AKAP8, GUK1, FAM43A, MRPL4, ARID4A, IL27RA, ORC6, ABHD12, PHTF1, LYPLAL1, GBP3, RBM3, NCOR2, AP1S1, CARHSP1, COX6C, CBX3, DLL1, PGM3, FLOT1, UTRN, S100A1, PDLIM2, ARHGEF3,
ATP6V1B2, COX6B1, ARAF, CYP39A1, RPL10A, FOXP1, PSMC4, TLR3, EVI2B, BOC, USP6NL, CHCHD7, DENND1A, UBE2J2, CAMTA2, SALL4, DRC8, CST7, HHAT, POLDIP2, NOC2L, CEP78, GRSF1, NUP62CL, TSNAX,
PTK6, PFDN2, SETDB2, USH2A, RESF1, PLCL1, DENND2B, SORBS3, LYPD1, PLCD3, SDCCAG8, DCPS, OBSL1, BAP1, TMEM50B, OLFML1, TNXB, CLIC3, GNG4, HSF2, FUT4, PDE8A, POLR1H, SLC43A3, SAXO6,
SNRNP25, TRIM14, PLIN5, INHBC, CETN3, KBTBD11, ABTB3, FEZ2, CDX2, CMTM7, SH3PXD2A, DEPDC7, SRP9, ABCB10, TBC1D1, DYSF, TSPAN2, DDIAS, PES1, SP110, TNNC2, AK5, DIO1, SLC12A4, F13A1,
SLC51B, REEP6, AGPAT3, BARD1, RARRES2, PSEN2, HLA-DRB1, TRPV2, CCT7, CHGA, H1-10, PSMA6, MAP1LC3A, PIK3CD, RRBP1, PROX1, GRIN2A, TBXA2R, NUF2, GRIA2, TCP1, PRKN, PPP3CB, CMPK2, MEST,
SGK2, RXRG, FTCD, SLC15A2, SQOR, LTC4S, SUCLG2, CPEB1, SIPA1L2, PLCD4, HS6ST2, MRPL13, TRIM54, FASTK, EHF, TTLL12, JPH1, HNRNPH3, POLK, AMPD2, PRKX, MASTL, GDE1, ALPK2, KMT2C,
TTC39C, RCL1, SOX5, SLC25A11, PAK6, SSBP2, PCBP2, TRMT1, HCFC1, STRN3, KIF5C, CHST7, LRRC28, RIPPLY3, SLC4A8, MAML2, TTC12, ZCCHC12, FZD10, MKRN2, NEUROG1, LRRC49, B4GALT7, SMAGP, TESK2,
PRKAR1B, RPE, CYP27B1, LSM2, RAI2, SLC6A9, UPK3A, HHEX, POLR2H, MRPS31, SERPING1, SPIB, PTPDC1, MTR, GRIN2B, ADRB3, NCOA4, RPA1, CAVIN2, LSR, GGH, PFKFB4, C1R, FGL1, SMARCA2,
RPL17, GATA1, RRS1, ETFDH, RARG, S100A3, MAGED1, NDUFA1, KCNAB2, ART4, AVIL, FBXL20, PCDH18, NRIP3, XIST, SLC29A2, REST, METRN, GNA11, CUX2, FOXO4, MTAP, GYPC, PEX13, SMARCD2,
ZSWIM6, UGT2A3, MTMR4, ATF7IP, DUSP9, YPEL2, SLC7A1, ALDH1B1, NRCAM, ACY1, LTA4H, CXCR3, DMAC2L, FZD4, LAMP1, PLCE1, DPYSL3, HEPH, ALS2, RHOQ, SRSF3, PTPRO, IRF6, CD48, CCR3,
MTURN, RAVER2, WDR55, TLE6, HOXC8, YIPF6, COL9A1, STIM2, SAMD9, MIR29A, MRPL40, NOP58, TUBD1, CORIN, TMC6, SLC37A2, RNF2, HBS1L, SLC16A14, RAB11FIP2, MRPS33, USP8, GSTZ1, SLC8A1, SLC39A14,
CA3, PFN2, MRPS6, BBOX1, ADAM8, ADAM9, RPL3, GAB1, RORC, MMUT, FXYD5, NABP1, KCNQ2, GCNT1, GDI2, SLN, PSMD13, IGSF6, DYNLL2, BCO1, EPRS1, ZHX2, CLPX, GABRP, KPNA1,
WNT2B, RUFY3, GSTO2, NPEPPS, STRBP, IKZF1, NRXN3, FBLIM1, CLEC11A, SEPTIN9, TRIAP1, QPRT, RALGPS2, PPP2R5A, NKX2-5, TLE3, STXBP6, PI4K2B, PCBP1, TEP1, GOLM1, JADE1, MIR122, DBH, PTH,
PLA2G6, LIN7A, FBP2, FZD1, PAPPA, RHEB, DDR1, FGL2, RAD23A, RPS7, HBP1, GRIA3, SLC1A4, CPEB3, ACTN2, TNKS2, NECTIN1, ABL2, SPATA7, KLHL7, GP1BB, PRPF8, FZD8, SLC51A, RNF145,
PFKFB2, RTP4, UBA7, MOCS1, NDUFS2, NKX2-1, RPS13, SLC25A15, MYH14, SLC45A3, PIP5K1B, S100B, SCUBE2, FAM81A, CHST6, LRRC20, SERF2, PACC1, FAM120B, PRR15L, LST1, ZC3H3, IRX2, NUDT18, KAT5,
FGD6, CD7, CFHR1, PLCXD2, MAPKAP1, GATA5, SHPRH, ASPNAT, TUBA1B, GNE, RPL7, IFIH1, AMPD3, TNFRSF9, GLUD1, ESRRG, DNM1L, CRAT, CAPRIN1, NR0B1, SORD, ACOT2, LYAR, RPL12, PCSK2,
ABI1, NIT1, DIAPH3, AUTS2, KRT16, NAV3, LIMK1, NIPSNAP1, UAP1, PPP5C, CD37, CENPH, LGALS4, RHPN2, NAA15, AGTPBP1, AGTRAP, PCOLCE2, BBS4, SOCS5, TRIOBP, KCND3, HR, NEBL, SEM1,
CHTF18, STX1A, ST20, PLA2G4D, NR3C2, CYP51A1, LRAT, DSP, RPA2, SLC7A7, FADS3, TSC1, SOX30, STEAP4, RPS3A, SLC46A1, RDX, PPP2CB, CADM1, LY9, MRI1, ATP6V1E2, ACBD6, GXYLT2, ECD,
TPPP, NT5M, KHNYN, LACC1, MED25, SLC7A14, SC5D, KCNMA1, PTGER3, GHRL, HSD17B1, RMI2, EPB41L5, SKA2, SSBP4, RGS7, LRRC1, TSR1, PDHB, MIR15B, STK11, EFCAB7, METTL27, ACAA1, THEM4,
PTPN9, OSTF1, PIF1, S100A2, SGTB, HMGN5, CRIP2, CSNK1D, ETNK2, SCN5A, FBXO8, LUC7L2, ZDHHC7, MED21, CD6, UQCRC1, MIR222, TRHDE, POLR2L, GZMB, C1QTNF3, NUB1, ABHD15, TMEM119, DLK2,
POU2F1, SLC25A5, NDUFB11, FKBPL, AQP7, IGSF1, SALL1, PKD2, SAMHD1, RHBDF2, PIN1, PIK3R2, RBX1, EEF1B2, NPR2, NUMA1, ITIH5, ATP2A3, WSB2, RFTN1, SGK3, DSG2, MATK, ATP8A1, SMOC1,
MEG3, MARS1, TMEM106B, KRT10, NPY1R, PLA1A, MT1H, ELL2, SLC25A1, NEDD4, GJC1, TIAL1, N4BP2L2, AQP11, CLYBL, CD58, TBX1, NPHS2, HSPB7, ABHD1, REV1, MXD3, GEMIN4, DNAJB5, CLN8,
ALDH8A1, PRPS2, PBX2, MYO1D, RUVBL1, GABPA, RAB23, ARRDC4, MNS1, LZTFL1, FLI1, ATP1B2, DPEP1, SNRPB, FOXD1, MLLT3, CSDE1, MOCOS, MPDZ, FAIM, CAPZB, PEMT, SASH1, CIRBP, HADHA,
PDHA1, ERO1A, ANKRD37, PGM1, ETV5, CAD, RPLP0, NR1H2, MBL2, LIPA, MYH9, CHST8, WNT6, CFDP1, MAD2L2, ZC3H6, PTRH2, HOOK3, MCTS1, UBL5, SWAP70, ONECUT2, KANK2, CCDC28B, ADM2,
SMG1, HOXD10, MIR27B, XPOT, DEAF1, PROM2, BLOC1S2, SENP7, CDK10, HAUS7, CPT1C, PPP1R18, HUWE1, PKP1, SIX5, SRSF4, SLC22A15, DIPK1A, RBM34, RBBP5, HMCN1, KCNG1, ST3GAL3, WBP1L, SMC5,
ARMC8, MELTF, C1GALT1, TUBGCP3, AQP4, RNF157, MIR23B, HCP5, YAF2, SYTL1, RUSF1, SSH3, FOXK1, PDK3, INSL3, PLCD1, CHST15, DAB1, DPT, INCENP, CTNND2, CHAF1B, WDR26, PIPOX, PGAP2,
CCT5, MDH2, EHD4, SUCLA2, SCAMP1, NTHL1, PENK, MAOB, CANX, DPYSL2, PRODH, ASPA, MSN, ALK, RYR1, GDA, SLC22A2, WNT3, PPP1R13L, KLHL12, CD247, TSPYL4, COPS5, HKDC1, MIR34C,
CERS4, RREB1, MRPS26, MRPS25, UBIAD1, BCAS1, GALNT18, FAM171B, WRN, MAP4K2, SLFN5, CABIN1, ERC1, DLL4, HECTD2, SH3BGRL2, BCL7A, BLK, PKP3, TENT5B, SERPINA12, QTRT1, CDH4, FMNL2, MED27,
P3H3, NPNT, GSE1, DERA, TMEM41B, IRAG1, CASP14, PPM1M, GDF3, TXNRD3, TAF12, ZMYM2, AHNAK2, ADCY9, FXR1, DOCK8, NUP155, RAB5A, AQP2, KPNA4, ABHD3, FGF18, REEP5, SEC24D, SMURF2,
EVL, BACH2, ELK3, CD163, EPS8L2, DMGDH, RNF13, ASIC1, CYP4F2, PAPOLA, PIM3, HMBS, AKR7A3, PYGM, LOXL1, ADH7, KMT2A, AGER, OPA1, MSMB, LRP4, P2RX2, CTCF, MRPS18B, NHERF2,
UROD, KLHL21, VIPR1, CLEC2D, FXYD1, EPHB2, TIMM9, TDRD7, IFI44L, COX8BP, ZDHHC2, SCG5, SELPLG, PTER, FAM162A, FURIN, SH3BP5, ELOVL1, HEY2, BCL11A, PLS3, ANG, CCT2, PSME1, TXNRD2,
DENND2A, NLRC5, ADIRF, PRAP1, USP20, KLF16, AGK, FLT3LG, BBS12, TBX6, ELOVL4, EDARADD, MGAT4C, SPATA18, ATP10A, KIFC2, MUC13, WDR47, YTHDF2, IGKC, LRATD1, TWF2, IFI16, PRRX2, EPDR1,
COL22A1, LCP2, ALG13, CREB3, CRELD1, MAP4K5, SECISBP2, EXOC2, YME1L1, TCEAL1, TP53TG1, MRPL24, DDX27, BRI3BP, USP53, SCAPER, MARCHF3, SAP30L, RCBTB1, RHOF, QARS, GGCT, FPR2, DYM, DESI2,
VCPIP1, CLDN15, ZNF33B, AS3MT, MAFK, BCAR1, CAMK4, AMBP, SST, RPS24, ARPP19, PMM1, CHN2, PSMA3, BAG2, HLA-C, PUS1, PLA2G1B, PRDM2, TNFRSF8, ABCF2, MATR3, FUCA1, ELF1, FLT3,
TIMM17A, NDUFS4, LRBA, DEFB1, IFRD2, SLC9A3, GIPC2, H3-3B, CIDEC, JUP, ADCYAP1, ITIH3, GNAQ, SRSF2, EPB41L3, CDADC1, NUP107, DONSON, CITED1, VAV1, MIR155, UPF1, SNED1, NEDD1, RPS25,
SNAPC1, WDR5, TAGLN3, RARS1, EVA1A, PREX1, NUP93, RAB40B, PLSCR2, PDCD11, CARD6, GNPTAB, SLC66A1, MST1R, HNRNPH2, GET1, HACD4, ANKRD44, RBM38, TP53INP2, UGGT2, CAB39L, TENM4, ABCA6, MIR20B,
RAB2A, ARSG, SUSD3, SLC26A11, FMN2, SNTB1, LMO1, THRAP3, ELMO2, INPPL1, FAM168A, RAB11FIP1, VASH1, MTMR6, PRR13, TEX261, CYP4F3, ASB2, ASB9, IKBIP, TMEM106C, BNC2, MYH1, ARID1B, TAP2

Link: http://ctdbase.org/detail.go?type=disease&acc=MESH:D009374
